Organism: Homo sapiens
Source: DGIdb

Targets (5):
- BAZ2B (bromodomain adjacent to zinc finger domain 2B): DTC
- CBX1 (chromobox 1): DTC
- GAA (alpha glucosidase): DTC
- KDM4A (lysine demethylase 4A): DTC
- MAPT (microtubule associated protein tau): DTC

Compound: GNF-PF-372
